# immunodeficiency 62

Organism: Xenopus laevis
Source: Alliance of Genome Resources disease annotations
Evidence codes: IEA electronic annotation

A B cell deficiency characterized by onset late in the first decade of life of recurrent upper and lower respiratory infections, impaired antibody response to vaccination, low levels of circulating memory B cells, and almost undetectable antibodies that has material basis in homozygous or compound heterozygous mutation in the ARHGEF1 gene on chromosome 19q13.2.

Associated genes (2):
- arhgef1.S (Rho guanine nucleotide exchange factor 1 S homeolog): implicated via orthology, IEA based on ARHGEF1 (Hsa)
- arhgef1.L (Rho guanine nucleotide exchange factor 1 L homeolog): implicated via orthology, IEA based on ARHGEF1 (Hsa)

Identifier: DOID:0111991
Synonyms: ARHGEF1-RELATED CONDITION; IMD62
Parent terms: is a autosomal recessive disease; is a B cell deficiency
